Organism: Danio rerio
Source: Gene Ontology annotations
Aspect: biological process
Evidence codes: IEA electronic annotation

Genes annotated directly (2):
- adss1 (adenylosuccinate synthase 1): involved in, IEA
- adss2 (adenylosuccinate synthase 2): involved in, IEA

Further genes annotated to more specific terms (2):
adss2l, adsl

GO term: AMP biosynthetic process
The chemical reactions and pathways resulting in the formation of AMP, adenosine monophosphate.
Identifier: GO:0006167
Synonyms: AMP anabolism; AMP biosynthesis; AMP formation; AMP synthesis
Parent terms: is a purine ribonucleotide biosynthetic process; is a purine ribonucleoside monophosphate biosynthetic process; is a AMP metabolic process
Child terms with annotated genes: 'de novo' AMP biosynthetic process (4)
